Amperozide
Homo sapiens, DSigDB

Evidence: PubChem bioassay activity

Targets (2):
- CYP3A4 (cytochrome P450 family 3 subfamily A member 4): Potency 7.9433 uM
- DRD1 (dopamine receptor D1): Potency 15.8489 uM
